BSG
Homo sapiens, Harmonizome dataset Pathway Commons Protein-Protein Interactions

basigin (Ok blood group). The protein encoded by this gene is a plasma membrane protein that is important in spermatogenesis, embryo implantation, neural network formation, and tumor progression. The encoded protein is also a member of the immunoglobulin superfamily. Multiple transcript variants encoding different isoforms have been found for this gene. [provided by RefSeq, Jul 2008] (NCBI Entrez Gene Database, 682)

Link: http://www.ncbi.nlm.nih.gov/gene/682
Set type: interacting protein
Association: protein-protein associations from low-throughput or high-throughput protein-protein interaction data
Measurement: association by data aggregation

Genes (768):
HAUS5, THOC2, SYNGR1, RFT1, PALM2AKAP2, SLC11A2, ATP2A3, CAND1, TM9SF2, CYB5B, RPLP2, DYNC1H1, AMBRA1, SNRNP40, SLC25A22, PELO, YWHAB, ATP5F1A, ATP5PF, PNKD, GNB3, TMPO, PRNP, VAT1, PSMC2,
VDAC3, FOLR1, CTTN, GAA, ESYT2, GAPDH, TACSTD2, RHBDD2, NIPSNAP1, PDLIM7, XPO1, TPM4, TOMM22, PTRH2, BTN2A1, AAR2, SLC25A10, PRPF8, CS, VAPA, C1QBP, HSPE1, ADRM1, MARS1, BCAP31,
SEC61A1, EEF1D, CLN5, P4HB, SF3B3, RANBP9, KRT18, RAB21, SLC25A1, FBLN1, FBN1, MTA2, ANAPC7, GNAO1, SLC25A21, LAMP1, ABCE1, GNS, RPS6, SLC25A4, PPL, TUBB2B, SLC25A5, CORO1C, LAGE3,
ATP5MK, PPP6R3, STOM, PCBP1, ASB1, MAD2L1, CCT4, RPL36, CLPX, P3H1, CHP1, SPECC1, NME2, NPTN, UMPS, SUN2, TIMM10, PPP1CA, CLTA, SLC25A11, PPP2CA, SRPRB, TXNDC5, POLDIP2, RRAS2,
NACA, RPL26, PSMD3, HAUS2, NDUFAF4, HEATR1, MAPK1, PI4KA, IPO7, SGSH, RPL21, CHCHD4, RPS4X, FSCN1, FANCD2, RPL13, CLIC1, PFDN5, CD109, AURKB, CCT2, EMP3, TACC2, SLC16A1, TREML2,
NDUFA13, HNRNPF, STIP1, SLC25A13, C3, SERPINH1, MPZL2, CCNA2, HGS, DARS1, PLA2G15, PGRMC2, GNAI3, CTNND1, ADGRE5, PABPC1, CTSD, WDR6, ESPL1, SUMF1, ATP5PB, PSMC5, CFL1, CDC42EP1, GNAI2,
AGK, RPL27, ARL2, USP7, TMX1, GNAI1, IPO5, MAGED2, PPP6C, KRT7, SERPINA1, GTF3C6, MAIP1, YWHAZ, CKS2, HCAR1, NRF1, RCN1, AP1G1, CDK1, KPNA2, NDUFS3, GTF3C3, COPB1, DDX5,
HAX1, S100A10, CDC23, CHCHD6, ALYREF, EPHX1, EIF3I, PSMD6, HNRNPA1, CYB5R3, SNRPF, POLR2H, MISP, RAD23A, LETM1, CCT3, COLGALT1, CAV1, CD59, PODXL2, SLC39A7, RARS1, ANAPC4, ANXA5, ANAPC2,
COX17, FH, TUBB4B, CD44, SCO2, CLN6, PCM1, SUMO2, GRPEL1, PLOD2, PIGR, TUBA1C, FKBP8, PPP1R12A, ACOT8, SLC2A4, ANXA4, GLUD1, RPL3, ATP2A2, ACADM, ABHD12, CCNB1, RPL23, NPC1,
VPS37C, SCARB2, MYL6, CDC27, FOXK2, TSPEAR, ARL8A, GNB1, YBX1, SLC37A4, ANXA8L1, PPP2R5E, STT3A, LAMC1, PFDN1, APMAP, ARF4, UQCRC1, FUBP1, TYMP, EMP1, RPL5, ABCD3, MAGED1, STUB1,
VDAC1, GUSB, COX5A, NDUFAF3, TMED2, HSP90AA1, EEF1G, UFL1, EFTUD2, RAB7A, LGALS3BP, FBXO6, KIF24, HM13, HNRNPD, SPRR2A, SLC29A1, P4HA1, SLC36A4, RANBP3, SPPL2A, HSP90AB1, HNRNPU, EIF4A1, LARS1,
PIGS, CDKN1C, ALG1, TIMM13, RTN4, CCDC124, ALDH3A2, CYC1, AUP1, STAT1, ADGRL4, CKAP4, DDX39B, TMEM87A, CALR, CD36, ATXN2L, GLUD2, SLC1A5, LNPEP, DSG1, EEF1B2, SLC7A1, NCEH1, IFIH1,
CDK5, ACADVL, PACC1, FAM186B, RPL6, PLPP2, PFDN2, IMPDH2, ELOB, SEC61B, PLXNB2, ABCC4, FLNA, TBCD, TNS2, COX4I1, PRDX3, PCK1, HUWE1, SLC25A18, TRAFD1, AHSG, HSPB1, SLC3A2, ATP5PO,
SNRNP200, GATAD2A, HADHA, HAUS1, EPRS1, ALDOA, SLC9A7, POFUT4, TPBG, SPRR2B, TIMM50, CDK17, ITGB4, RPLP0, RCN2, KPNB1, L1CAM, TUBB6, ELOC, DLD, SLC16A3, AIFM1, HYOU1, HK1, ATP4A,
TOMM70, TJP1, BAG2, OS9, HNRNPDL, HEXA, SPTBN2, PPIB, UBE2S, GCDH, SLC25A6, SSR1, CDKN1B, SRSF2, LMAN2, CLU, RPS28, RPL31, IRAK1, ENO1, SLCO3A1, FAP, GBA1, TMOD3, HSPA4L,
TPM3, PCBP2, SLC43A3, CRTAP, GSTP1, GID8, TXNDC15, EZR, ASB5, GIGYF1, RPN1, TIMM23, FAM162A, VHL, RPL24, SFXN1, NUP93, PLK1, PTPRJ, DAD1, RUVBL2, RPN2, HAUS4, ATP6V0A2, TUBB3,
ATP5F1D, ECPAS, TPI1, ATP5F1B, TNPO3, ERP29, SLC46A1, ATP6AP1, DDOST, COPG2, RPLP1, SETD3, ATP5MG, OSGEP, FAR1, SV2A, IGF2R, ERLIN2, DHRS7B, CPS1, HIGD1A, KDELR2, SYVN1, DNAJB11, DHCR7,
UQCRC2, EMD, PSMD2, PFN1, ERO1A, CAPZA2, NME2P1, S100A11, CCDC47, VAMP3, PPIA, TMEM205, BEGAIN, DNAJB1, VBP1, GNB2, CLDND1, RAB11A, RPS3A, CDIPT, SCARB1, NDUFA8, PSAP, TFRC, AHNAK,
SEL1L, MTHFD2, PLOD1, IARS1, ACP2, DNAJA1, ICAM2, IL13RA2, RPL35, TPP1, P4HTM, RBBP7, PKM, MTA1, SHMT2, XRCC5, RAB1B, LMAN1, LZTR1, RPL7, MBD3, PDIA4, TUBB4A, SYNJ2BP, VIM,
MTHFD1L, ITGB1, GTF3C1, PPT1, MPZL1, ATP5MF, SPRR2E, PCYOX1, TRAP1, TRIM29, SFN, SKP2, HAUS6, ACTN1, LAMA5, NUP205, RPSA, CD276, SLC2A1, MGME1, MGST3, A2M, MAX, FKBP9, ATP1A1,
ITGAV, CD40, CAD, HAUS7, CUL3, MMP1, OAT, ADNP, MARCKS, LYPLAL1, ACTR3, SYPL1, MLF2, PRKDC, CSE1L, PPP2R5C, STOML2, XPOT, TPM1, RPL29, MICOS13, CCDC85C, SSR4, SMC4, MAPK3,
LRPPRC, SLC25A33, ITGA2, RPL8, HNRNPH1, NEDD1, LDHB, EIF2S1, MMS19, SIAE, TAGLN2, SQOR, TMEM109, RPS27, SVIL, COL5A1, ANXA8, LDHA, COX6C, ST13, AHCY, NUP210, VDAC2, DNAJA2, HNRNPM,
ACTB, CCNB2, RPL17, GNB4, TECR, SMC3, DNAJC7, PPIF, IMMT, RAB10, RPL18, TTC1, HAUS8, HSPBP1, CA2, WEE1, ARCN1, SLC7A5, PGK1, NOMO1, RPL15, RUVBL1, HAUS3, BZW1, CCT5,
RPS14, RAB2B, TSPAN3, TARS2, CLPTM1, MAN2B1, EYS, VCP, UBE2A, CYCS, RHOC, HGSNAT, TIMM9, PPP2R1B, RANBP1, RFC3, HSPH1, TMX3, AFG3L2, LAMP2, DDX6, CDC25C, HACD3, SEC22B, NSUN2,
MDH2, TUBB2A, GCN1, IRS4, SERPINB5, BASP1, TRIM28, PPP2CB, SDF4, ANXA1, DNASE2, TP53, BTD, M6PR, GANAB, ASPH, DDB1, RPL19, XRCC6, ATF2, YWHAG, STAT3, FANCI, AKAP8L, DNAJC11,
EMC1, PPIL2, ASAH1, CD47, STT3B, PPP2R1A, KRTCAP2, KRT8, ICAM1, COXFA4, DES, HSP90B1, EIF3B, LUC7L, EEF2, MAT2A, RAB2A, CAP1, UBC, ATP1B3, TNPO2, NUCLEOLIN, ITGA5, MLLT11, NOMO3,
TCP1, HBA2, PHB1, PARP1, SERBP1, PLOD3, TMED10, RPL23A, SLC15A4, SSR3, TUBA1A, CCT7, IDE, PTPN1, SLC12A2, ATXN10, SLC25A12, RPL22, ARF1, OSBPL8, ERP44, RAB14, MAD1L1, RPS7, SLC16A4,
CLPP, PIGT, PRDX5, ZMPSTE24, NCSTN, CHD4, DYNC2H1, UBE2C, GLMP, HSPA6, HSPA4, CANX, HNRNPA1L2, PHB2, ANXA3, SKP1, MAP7D1, PHGDH, USP50, GDI2, ATP5F1C, TMEM181, CCT6A, GTF3C5, CALU,
RPL4, CPT2, PGRMC1, BAX, ITGA6, TXN, RPL12, ANAPC1, ZNG1F, CD63, PFDN6, FKBP10, CCNO, DNAJA4, PGAM1, CALM1, HNRNPK, DPP7, SDF2L1, NDUFA5, SACM1L, STAT2, PKMYT1, FAF2, CKS1B,
TUBB, NEXN, SSBP1, CTNNB1, TIMMDC1, HADHB, HSPA13, RBBP4, RAB6A, SPTLC1, RFXANK, TUBA1B, CLPB, CEPT1, YWHAE, FOXK1, SCAMP3, DHRS7, IQGAP1, MYDGF, CHCHD3, XPO5, PDIA3, GLS, EIF3H,
SDHA, DPM1, RAB5C, ATP5PD, HSD17B12, ITGA3, TMEM33, EIF5A, SLC25A3, LRRFIP2, HSPD1, S100A2, PCNA, NDUFS7, ECE1, COPA, NAP1L1, SLC25A19
